PXN
Homo sapiens, miEAA, miRTarBase mature

microRNAs (26):
- hsa-miR-124-3p
- hsa-miR-1255a
- hsa-miR-1255b-5p
- hsa-miR-137-3p
- hsa-miR-139-3p
- hsa-miR-145-5p
- hsa-miR-212-3p
- hsa-miR-221-3p
- hsa-miR-27b-5p
- hsa-miR-3123
- hsa-miR-3165
- hsa-miR-335-5p
- hsa-miR-3621
- hsa-miR-3691-5p
- hsa-miR-3913-3p
- hsa-miR-3915
- hsa-miR-3928-3p
- hsa-miR-4734
- hsa-miR-4753-5p
- hsa-miR-4796-3p
- hsa-miR-5693
- hsa-miR-6077
- hsa-miR-6744-5p
- hsa-miR-6759-3p
- hsa-miR-6782-3p
- hsa-miR-92a-3p
